Disease: BASAN syndrome
Species: Saccharomyces cerevisiae S288C
Database: Alliance of Genome Resources disease annotations
Description: An ectodermal dysplasia that is characterized by neonatal blisters and milia and congenital absence of dermatoglyphics on the hands and feet.
Identifier: DOID:0080725
Synonyms: ADERMATOGLYPHIA WITH CONGENITAL FACIAL MILIA AND ACRAL BLISTERS, DIGITAL CONTRACTURES, AND NAIL ABNORMALITIES; ECTODERMAL DYSPLASIA, ABSENT DERMATOGLYPHIC PATTERN, CHANGES IN NAILS, AND SIMIAN CREASE; ectodermal dysplasia, absent dermatoglyphics
Parent terms: is a ectodermal dysplasia; is a Malformed Nails
Evidence codes: IEA electronic annotation

Associated genes (1):
- FUN30 (DNA-dependent ATPase FUN30): implicated via orthology, IEA based on SMARCAD1 (Hsa)
